Gene set: ptgs2
Species: Homo sapiens
Database: Harmonizome dataset GeneRIF Biological Term Annotations
Description: prostaglandin-endoperoxide synthase 2 (prostaglandin G/H synthase and cyclooxygenase). Prostaglandin-endoperoxide synthase (PTGS), also known as cyclooxygenase, is the key enzyme in prostaglandin biosynthesis, and acts both as a dioxygenase and as a peroxidase. There are two isozymes of PTGS: a constitutive PTGS1 and an inducible PTGS2, which differ in their regulation of expression and tissue distribution. This gene encodes the inducible isozyme. It is regulated by specific stimulatory events, suggesting that it is responsible for the prostanoid biosynthesis involved in inflammation and mitogenesis. [provided by RefSeq, Feb 2009] (NCBI Entrez Gene Database, 5743)
Set type: biological term
Association: gene-biological term associations from literature-supported statements describing functions of genes
Measurement: association by literature curation

Genes (32):
CYP2E1, ERCC5, LTA, PTGS1, NAMPT, PTGS2, CCN2, PIK3CA, SOD2, IL6, AGTR1, RASSF1, CCK, DAB2, HPGD, MIR146A, CXCL8, PLA2G4A, GJA1, TNF, HNRNPK, SPHK1, CTNNB1, GPX3, CDH1,
MMP19, TLR4, MMP3, STAT5A, NR3C1, EGFR, TLR2
